Organism: Homo sapiens
Source: DisGeNET, all sources
Class: Disease or Syndrome

Score 0.3 or more (4):
- XRCC1 (X-ray repair cross complementing 1)
- CSF3 (colony stimulating factor 3)
- NBN (nibrin)
- IFNA2 (interferon alpha 2)

Score 0.1 to 0.3 (27):
- CAT (catalase)
- STAT3 (signal transducer and activator of transcription 3)
- RHOH (ras homolog family member H)
- CD40LG (CD40 ligand)
- HLA-DQA1 (major histocompatibility complex, class II, DQ alpha 1)
- HLA-DQB1 (major histocompatibility complex, class II, DQ beta 1)
- IL1RN (interleukin 1 receptor antagonist)
- ITK (IL2 inducible T cell kinase)
- NPM1 (nucleophosmin 1)
- NUMA1 (nuclear mitotic apparatus protein 1)
- PLG (plasminogen)
- PML (PML nuclear body scaffold)
- PRKAR1A (protein kinase cAMP-dependent type I regulatory subunit alpha)
- RARA (retinoic acid receptor alpha)
- STAT5B (signal transducer and activator of transcription 5B)
- ZAP70 (zeta chain of T cell receptor associated protein kinase 70)
- ZBTB16 (zinc finger and BTB domain containing 16)
- KYNU (kynureninase)
- HYOU1 (hypoxia up-regulated 1)
- BCOR (BCL6 corepressor)
- RNF125 (ring finger protein 125)
- LMBRD1 (LMBR1 domain containing 1)
- NABP1 (nucleic acid binding protein 1)
- TBL1XR1 (TBL1X/Y related 1)
- FIP1L1 (factor interacting with PAPOLA and CPSF1)
- ORAI1 (ORAI calcium release-activated calcium modulator 1)
- IRF2BP2 (interferon regulatory factor 2 binding protein 2)

Score below 0.1, mostly text-mined (78):
TNF, FGF7, MTOR, ALB, DPYD, MTHFR, ABCB1, CDK4, EGF, EPO, IL1A, IL1B, TYMS, CDAN1, AGT, APEH, BCHE, CCND1, CASP8, CDKN2A, ABCC2, CSF2, CYP2B6, EGFR, ERBB2,
ESR1, FGF2, XRCC6, GPT, GSK3B, H2AX, HMGB1, HRAS, IKBKB, CXCL8, CXCR2, IL17A, SMAD7, MBL2, MTRR, MTX1, NARS1, CNOT4, PECAM1, PIK3CA, PIK3CB, PIK3CD, PIK3CG, PPARG, RAD51,
NR4A2, RRM1, SCT, SLC19A1, TFF3, TGFB1, TNFRSF1A, XRCC3, XRCC5, LGR5, ABCG2, WDR1, TBC1D9, SIRT1, FBXO3, SERP1, CD274, GHRL, UGT1A1, GRHL3, DMRTA1, TAS1R3, SPNS1, MIR200C, MIR1206,
MIR2053, PERCC1, H3P10

Disease: Stomatitis
UMLS: C0038362
